hsa-miR-369-5p
Homo sapiens, Enrichr library TargetScan microRNA 2017

Set type: predicted targets of a microRNA
Resource: http://www.targetscan.org/

Genes (194):
DNAJC8, KRAS, DYNC1LI1, RNF111, HERC4, NSMF, ARHGAP19, P4HA3, KIF3C, GAS7, SLC12A5, CCNG2, ITGA9, NUDT21, ZNF385C, GATAD1, WWTR1, PTCHD1, SH2B3, ZKSCAN2, TGFBR3, FBN1, SNX29, KIAA0232, MAP3K13,
KLHL31, PGR, TPRX1, RFX7, YTHDC1, GDPD3, GALNT13, CALM3, SS18L1, NCBP3, ITPRIPL2, GCAT, PAX1, ONECUT2, TIMM9, DHX15, TSPAN5, EPS8L1, BDNF, OTULIN, SETD7, PIK3R2, MAP1LC3B, ELK4, TTI1,
MANEA, MAP1LC3B2, GJB1, WFIKKN2, RBM12, TMPRSS13, FOXN2, SMAD5, AGPAT4, OR7D2, FXR1, TGFB3, TRIM25, TLL1, AASDHPPT, DCUN1D5, ANTXR2, TLCD4, PRDM7, SLC14A1, COLGALT1, HCN1, CHST6, PAFAH1B1, CDH19,
TYMS, RSL1D1, ATXN1L, ITGBL1, ACE2, MYB, ID4, RAB2A, PNMA8A, HSPH1, CLIP3, MAGIX, S1PR1, H3C13, RHOT2, CNNM1, PLAG1, CLDN11, NF1, IPO9, TNRC6B, NR4A3, SPTBN4, MMAA, KCNA3,
SPATA12, ETV5, PLEKHA8, SERPINB9, PIGR, AGO4, TEPSIN, ETS1, CNNM2, NIPA1, AMOTL1, ZWINT, SEZ6L, NNT, DIS3L, HEG1, ZNF706, ZBTB32, NUDT19, LINC02694, RABL3, AZI2, H2BC18, OSGIN2, MED14,
PAGR1, NELL2, LPL, PPP4R3B, S1PR4, FAM169A, ZXDB, ADRB1, ABCG1, RBM33, TCERG1L, ATXN7, FAM20B, PPP1R16B, SCN4B, CACNG8, SF3B3, LYSMD4, TNS3, PLD6, ATG9B, PRKACB, PPP1R9B, UTY, ARID5B,
CUX1, NANOS1, FRK, RORA, DPH3, ZNF407, CSGALNACT1, ZSCAN30, NXN, CYB5D1, NFYA, KCNA1, LILRA6, RAB3B, CFAP418, SHISA2, PPP1R26, MDFIC, TSPAN3, SUDS3, PTPN18, CSTF2T, C1QTNF9, FZR1, RTP1,
PDK3, RCAN3, UBE2QL1, MACF1, SYT12, NTRK2, MLEC, RDX, MAMLD1, ZNF169, ERGIC1, SPNS2, CLEC12B, ODF2L, MKLN1, CYB5R4, PAK4, CCT2, NCOA7
